# GOBP_RESPONSE_TO_PROSTAGLANDIN

Organism: Homo sapiens
Source: MSigDB 2026.2.Hs, GO biological process

response to prostaglandin

Members (31):
GNAQ, PTGDR2, ANKRD13C, AKR1C2, SFRP1, EDN1, TGFBR3, PTGFR, HMGCS2, GNRH1, CCL21, YY1, AKR1C3, GNAI1, AANAT, TNFSF4, AKAP8, IGFBP7, CCR7, GNB1, CCL19, PTGDR, PTGER1, OXT, ADCY6,
PTGER2, GNG2, GNAS, SCN11A, PTGER4, PPP1R9B

Exact source: GO:0034694
